Organism: Aspergillus nidulans FGSC A4
Source: Gene Ontology annotations
Aspect: biological process
Evidence codes: IBA biological aspect of ancestor

Genes annotated directly (1):
- mpdA: involved in, IBA

GO term: mannitol catabolic process
The chemical reactions and pathways resulting in the breakdown of mannitol, the alditol derived from D-mannose by reduction of the aldehyde group.
Identifier: GO:0019592
Synonyms: mannitol breakdown; mannitol catabolism; mannitol degradation
Parent terms: is a hexitol catabolic process; is a mannitol metabolic process
